GO term: anterior head segmentation
Species: Drosophila melanogaster
Database: Gene Ontology annotations
Description: Partitioning the insect head anlage into procephalic (labral, (ocular), antennal and intercalary) segments. The procephalic segments lie anterior to the gnathal (posterior head) segments, and are pattered by different segmentation gene cascades to the abdominal, thoracic and posterior head (gnathal) segments.
Identifier: GO:0035288
Parent terms: is a head segmentation; part of anterior head development
Child terms with annotated genes: specification of segmental identity, antennal segment (2); specification of segmental identity, intercalary segment (1)
Aspect: biological process
Evidence codes: TAS traceable author statement

Genes annotated directly (6):
- en (engrailed): involved in, TAS PMID:15382142
- oc (ocelliless): involved in, TAS PMID:15382142
- kn (knot): involved in, TAS PMID:15382142
- hh (hedgehog): involved in, TAS PMID:15382142
- ems (empty spiracles): involved in, TAS PMID:15382142
- btd (buttonhead): involved in, TAS PMID:15382142

Further genes annotated to more specific terms (2):
Antp, hth
